retrograde transport, endosome to golgi
Homo sapiens, Harmonizome dataset GO Biological Process Annotations 2015

The directed movement of membrane-bounded vesicles from endosomes back to the trans-Golgi network where they are recycled for further rounds of transport. (Gene Ontology, GO_0042147)

Link: http://amigo.geneontology.org/amigo/term/GO:0042147
Set type: biological process

Genes (65):
ANKFY1, ARFRP1, ARL1, BET1L, DCTN1, DENND2A, DENND5A, ERC1, EVI5, GBF1, GCC2, GOSR1, GOSR2, LMAN1, PHETA1, PHETA2, PIKFYVE, RAB41, RAB6A, RAB6B, RAB6C, RAB7A, RAB7B, RAB9A, RAB9B,
RGP1, RHOBTB3, RIC1, RNF126, SGSM2, SNX1, SNX2, SNX5, SNX6, SNX8, SPAG9, STX10, STX16, STX5, STX6, SURF4, TBC1D10A, TBC1D10B, TBC1D10C, TBC1D14, TBC1D17, TBC1D5, TMED9, TRAPPC10, TRIM27,
UBE2O, VAMP3, VPS26A, VPS26B, VPS29, VPS35, VPS51, VPS53, VPS54, VTI1A, VTI1B, WASHC1, WASHC2A, WASHC2C, YKT6
